Organism: Homo sapiens
Source: Enrichr library PheWeb 2019
Set type: genes mapped to variants associated with a trait
Resource: http://pheweb.sph.umich.edu/

Genes (16):
- ACSBG1 (acyl-CoA synthetase bubblegum family member 1)
- ATP6AP1L (ATPase H+ transporting accessory protein 1 like (pseudogene))
- CALN1 (calneuron 1)
- DHX15 (DEAH-box helicase 15)
- HSD17B4 (hydroxysteroid 17-beta dehydrogenase 4)
- JPH3 (junctophilin 3)
- KAZN (kazrin, periplakin interacting protein)
- METTL22 (methyltransferase 22, Kin17 lysine)
- NEDD1 (NEDD1 gamma-tubulin ring complex targeting factor)
- NR3C2 (nuclear receptor subfamily 3 group C member 2)
- PMP22 (peripheral myelin protein 22)
- RCL1 (RNA terminal phosphate cyclase like 1)
- RPS6KA5 (ribosomal protein S6 kinase A5)
- TENM3 (teneurin transmembrane protein 3)
- UQCRFS1 (ubiquinol-cytochrome c reductase, Rieske iron-sulfur polypeptide 1)
- VSTM2A (V-set and transmembrane domain containing 2A)

Set: Cleft palate
